PMC7523182-Table 2.XLSX-Lipid Metabolism pathways-PIK3CB PIK3CB
Homo sapiens, Enrichr library Rummagene kinases

Study: PMC7523182
Set type: gene sets mined from supplementary tables of open-access papers
Resource: https://rummagene.com/

Genes (23):
- ACOX1 (acyl-CoA oxidase 1)
- AGPAT4 (1-acylglycerol-3-phosphate O-acyltransferase 4)
- ALDH1A1 (aldehyde dehydrogenase 1 family member A1)
- ANGPTL4 (angiopoietin like 4)
- ASAH2 (N-acylsphingosine amidohydrolase 2)
- B4GALNT1 (beta-1,4-N-acetyl-galactosaminyltransferase 1)
- CGB1 (chorionic gonadotropin subunit beta 1)
- CGB2 (chorionic gonadotropin subunit beta 2)
- CGB3 (chorionic gonadotropin subunit beta 3)
- CGB5 (chorionic gonadotropin subunit beta 5)
- CGB7 (chorionic gonadotropin subunit beta 7)
- CGB8 (chorionic gonadotropin subunit beta 8)
- IKBKG (inhibitor of nuclear factor kappa B kinase regulatory subunit gamma)
- LHB (luteinizing hormone subunit beta)
- LSS (lanosterol synthase)
- MAPKAPK2 (MAPK activated protein kinase 2)
- MGLL (monoglyceride lipase)
- PITPNM1 (phosphatidylinositol transfer protein membrane associated 1)
- PLA2G1B (phospholipase A2 group IB)
- PNPLA3 (patatin like domain 3, 1-acylglycerol-3-phosphate O-acyltransferase)
- PTGR1 (prostaglandin reductase 1)
- SPTLC3 (serine palmitoyltransferase long chain base subunit 3)
- UGT8 (UDP glycosyltransferase 8)
